Relations of Homo sapiens NAA10 in curated interaction databases, through Pathway Commons

NAA10 interacts with ABCE1 (BioGRID) [PMID 25659154]; ACOT12 (IntAct/BioGRID) [PMID 32296183]; AHNAK2 (BioGRID) [PMID 26344197]; ALPK2 (BioGRID) [PMID 33961781]; APP (IntAct) [PMID 32814053]; ARHGEF6 (IntAct) [PMID 21295525]; ARHGEF7 (IntAct) [PMID 21295525]; ARRB2 (IntAct/BioGRID) [PMID 17620599]; AZI2 (BioGRID) [PMID 33961781]; BAALC (IntAct/BioGRID) [PMID 32296183]; BAP1 (BioGRID) [PMID 35446349]; BCOR (IntAct/BioGRID) [PMID 25416956]; BCR (BioGRID) [PMID 33961781]; CALCOCO2 (IntAct/BioGRID) [PMID 25416956, 31515488, 32296183]; CAPZA1 (BioGRID) [PMID 35831314]; CAPZA2 (BioGRID) [PMID 35831314]; CAPZB (BioGRID) [PMID 35831314]; CASP8AP2 (BioGRID) [PMID 32296183]; CCDC106 (IntAct/BioGRID) [PMID 32296183]; CCDC174 (IntAct/BioGRID) [PMID 32296183]; CCNH (BioGRID) [PMID 35831314]; CDC25A (IntAct/BioGRID/HPRD) [PMID 16189514, 26967250]; CDCA5 (IntAct/BioGRID) [PMID 26186194, 32296183, 33961781]; CDKAL1 (BioGRID) [PMID 33961781]; CENPJ (IntAct/BioGRID) [PMID 26638075].
NAA10 interacts with CEP44 (IntAct/BioGRID) [PMID 25416956]; CFTR (IntAct) [PMID 35156780, 36012204]; CIAO3 (BioGRID) [PMID 33961781]; CMAS (BioGRID) [PMID 26344197]; CREB3 (BioGRID) [PMID 21516116]; CREBRF (IntAct/BioGRID) [PMID 32296183]; DCTN1 (IntAct/BioGRID) [PMID 26638075]; DDI2 (BioGRID) [PMID 22863883]; DDIT4L (IntAct/BioGRID) [PMID 32296183]; DHX57 (IntAct/BioGRID) [PMID 32296183]; DLAT (BioGRID) [PMID 35831314]; DLD (IntAct/BioGRID) [PMID 29128334]; DLST (BioGRID) [PMID 35831314]; DNAJB6 (BioGRID) [PMID 33961781]; EEF1A1 (IntAct) [PMID 15496142]; EGFR (BioGRID) [PMID 24797263]; EGLN3 (BioGRID) [PMID 26972000]; EHMT2 (IntAct/BioGRID/HPRD) [PMID 16189514, 25416956]; EIF2S2 (IntAct) [PMID 15496142]; EIF5A (BioGRID) [PMID 35831314]; FBXW7 (BioGRID) [PMID 25720964]; FIP1L1 (IntAct/BioGRID) [PMID 25416956]; FOXK1 (BioGRID) [PMID 26344197]; FOXO1 (BioGRID) [PMID 36964488]; GFRA1 (BioGRID) [PMID 35831314].
NAA10 interacts with GPATCH2L (IntAct/BioGRID) [PMID 32296183]; GTF2I (BioGRID) [PMID 35831314]; HIF1A (IntAct/BioGRID/HPRD) [PMID 12464182, 16288748, 16511565, 16638120, 30237125]; HIF1AN (IntAct/BioGRID) [PMID 26972000, 30237125]; HNF4A (BIND) [PMID 14988562]; HNRNPK (BioGRID) [PMID 35831314]; HSPA4 (BioGRID) [PMID 27708256]; HSPA8 (BioGRID) [PMID 32687490]; HYPK (IntAct/BioGRID) [PMID 23272104, 24981860, 33961781]; ICOS (IntAct) [PMID 27135603]; IKBKE (IntAct) [PMID 17353931]; INPPL1 (BioGRID) [PMID 35271311]; INTS13 (BioGRID) [PMID 35831314]; ITCH (BioGRID) [PMID 35831314]; KIFAP3 (IntAct/BioGRID) [PMID 25416956, 31515488, 32296183]; KLC1 (BioGRID) [PMID 35831314]; KRT8 (IntAct/BioGRID) [PMID 30021884]; KRTAP10-3 (BioGRID) [PMID 25416956]; KRTAP10-5 (IntAct/BioGRID) [PMID 25416956]; KRTAP10-6 (IntAct/BioGRID) [PMID 32296183]; KRTAP10-7 (IntAct/BioGRID) [PMID 25416956]; LIPH (BioGRID) [PMID 26186194]; LLGL2 (BioGRID) [PMID 35831314]; LRRK2 (IntAct) [PMID 31046837]; MCC (IntAct) [PMID 17353931].
NAA10 interacts with MCRS1 (IntAct/BioGRID) [PMID 32296183]; MDM4 (IntAct/BioGRID) [PMID 32296183]; MEOX2 (IntAct/BioGRID) [PMID 25416956, 32296183]; MKRN1 (IntAct/BioGRID) [PMID 32296183]; MRPL42 (BioGRID) [PMID 33961781]; MRPS11 (IntAct/BioGRID) [PMID 32296183]; MTA1 (BioGRID) [PMID 16511565]; MTURN (BioGRID) [PMID 33961781]; NAA11 (BioGRID) [PMID 33961781]; NAA15 (IntAct/BioGRID) [PMID 15496142, 22863883, 22939629, 24981860, 26344197, 28514442 and 2 more]; NAA16 (BioGRID/HPRD) [PMID 19480662, 22939629, 24981860, 26344197, 33961781, 35831314]; NAA50 (IntAct/BioGRID) [PMID 16507339, 33961781]; NAT1 (HPRD) [PMID 12888564]; NAT2 (HPRD) [PMID 12888564]; NCBP1 (BioGRID) [PMID 26344197]; NEURL4 (IntAct) [PMID 29426014]; NMI (BioGRID) [PMID 22863883]; NOS1 (BioGRID) [PMID 33961781]; NOXA1 (IntAct/BioGRID) [PMID 32296183]; NR2C2 (BioGRID) [PMID 30463901]; NTNG1 (BioGRID) [PMID 33961781]; NTRK1 (BioGRID) [PMID 25921289]; NUMA1 (BioGRID) [PMID 35831314]; NUP155 (BioGRID) [PMID 34079125]; OFD1 (IntAct/BioGRID) [PMID 26638075, 33961781].
NAA10 interacts with OPTN (BioGRID) [PMID 33545068]; OSGEP (BioGRID) [PMID 26344197]; OTUB1 (BioGRID) [PMID 35831314]; PDE4DIP (IntAct/BioGRID) [PMID 25416956, 32296183]; PDHA1 (BioGRID) [PMID 34079125, 35831314]; PFDN6 (HPRD) [PMID 19480662]; PGK1 (BioGRID) [PMID 28238651]; PIK3R1 (IntAct) [PMID 32814053]; PLEKHA4 (BioGRID) [PMID 31091453]; PLSCR3 (IntAct/BioGRID) [PMID 32296183]; POLR2C (BioGRID) [PMID 34079125]; PPM1A (BioGRID) [PMID 26344197]; PPM1B (BioGRID) [PMID 26344197]; PPP1R3D (BioGRID) [PMID 33961781]; PPP2R3B (IntAct/BioGRID) [PMID 32296183]; PRKN (BioGRID) [PMID 35256949]; PSME1 (IntAct/BioGRID) [PMID 23624078]; PSME2 (IntAct/BioGRID) [PMID 23624078]; PSTK (BioGRID) [PMID 33417976]; PTCD2 (BioGRID) [PMID 33961781]; PXN (BioGRID) [PMID 22863883]; RAB11FIP1 (BioGRID) [PMID 35831314]; RAB3IP (IntAct/BioGRID) [PMID 25416956, 32296183]; RAC1 (IntAct) [PMID 32814053]; RBCK1 (IntAct/BioGRID) [PMID 25416956].
NAA10 interacts with RBM14 (BioGRID) [PMID 33961781]; RBM23 (IntAct/BioGRID) [PMID 26186194, 28514442, 33961781]; RBM39 (BioGRID) [PMID 28302793]; RBP4 (BioGRID) [PMID 33961781]; RCN3 (IntAct/BioGRID) [PMID 32296183]; RIMBP2 (IntAct/BioGRID) [PMID 32296183]; RIN2 (IntAct/BioGRID) [PMID 28514442, 33961781]; RPA1 (BioGRID) [PMID 35831314]; RPA2 (BioGRID) [PMID 35831314]; RPA3 (BioGRID) [PMID 35831314]; RPL17 (IntAct) [PMID 15496142]; RPL23 (IntAct) [PMID 15496142]; RPL26 (HPRD) [PMID 19480662]; RPS6KB1 (BioGRID) [PMID 35831314]; SAMHD1 (IntAct/BioGRID) [PMID 28514442, 33961781]; SEMA3B (IntAct/BioGRID) [PMID 32296183]; SERBP1 (BioGRID) [PMID 33961781]; SHARPIN (BioGRID) [PMID 28775156]; SNX33 (IntAct/BioGRID) [PMID 32296183]; SNX6 (BioGRID) [PMID 35831314]; SPATA46 (BioGRID) [PMID 33961781]; SSX2IP (IntAct/BioGRID) [PMID 25416956]; STAT1 (BioGRID) [PMID 22863883]; TAF7L (IntAct/BioGRID) [PMID 32296183]; TBK1 (BioGRID) [PMID 33961781].
NAA10 interacts with TDG (BioGRID) [PMID 35831314]; TFG (BioGRID) [PMID 35831314]; THADA (IntAct/BioGRID) [PMID 28514442]; TNPO3 (BioGRID) [PMID 33961781]; TRIM25 (BioGRID) [PMID 29117863]; TRIM56 (BioGRID) [PMID 35831314]; TRIM67 (BioGRID) [PMID 36215168]; TSEN54 (IntAct/BioGRID) [PMID 32296183]; TSGA10IP (IntAct/BioGRID) [PMID 26186194, 28514442, 33961781]; TTC4 (BioGRID) [PMID 35831314]; TULP3 (BioGRID) [PMID 33187986]; UBA6 (BioGRID) [PMID 35831314]; UBC (BioGRID) [PMID 28190767]; UBE2M (BioGRID) [PMID 28581483]; UBE2O (BioGRID) [PMID 33961781]; VPS26A (BioGRID) [PMID 22863883]; VPS29 (BioGRID) [PMID 22863883]; VPS35L (BioGRID) [PMID 35831314]; WASHC3 (BioGRID) [PMID 33961781]; WIF1 (BioGRID) [PMID 33961781]; YARS1 (BioGRID) [PMID 26344197]; YWHAG (IntAct/BioGRID) [PMID 36931259]; YWHAH (IntAct/BioGRID) [PMID 36931259]; ZBTB14 (IntAct/BioGRID) [PMID 25416956, 32296183]; ZNF202 (IntAct/BioGRID) [PMID 32296183].
NAA10 interacts with ZNF655 (IntAct/BioGRID) [PMID 32296183]; ZRANB1 (BioGRID) [PMID 35944360].
NAA10 is in a complex with NAA15 (IntAct) [PMID 14681455, 15496142, 30054468]; NAA16 (IntAct) [PMID 14681455, 19480662, 30054468].